# cytoplasmic U snRNP body

Organism: Gallus gallus
Source: Gene Ontology annotations
Aspect: cellular component
Evidence codes: IBA biological aspect of ancestor

A focus in the cytoplasm that contains uridine-rich small nuclear ribonucleoproteins (U snRNPs) and essential snRNP assembly factors. These U bodies are invariably found in association with P bodies.

Genes annotated directly (1):
- LSM10 (LSM10, U7 small nuclear RNA associated): is active in, IBA

Identifier: GO:0071254
Synonyms: U body; U-body
Parent terms: is a cytoplasmic ribonucleoprotein granule
